Organism: Homo sapiens
Source: Alliance of Genome Resources disease annotations
Evidence codes: IAGP association of genotype and phenotype

Associated genes (1):
- PIP5K1C (phosphatidylinositol-4-phosphate 5-kinase type 1 gamma): implicated, IAGP

Disease: neurodevelopmental disorder with intellectual, visual, and language impairment
An autosomal dominant intellectual developmental disorder that is characterized by these cardinal features as well as motor delay, seizures, microcephaly, and dysmorphic features and that has material basis in heterozygous mutation in the PIP5K1C gene on chromosome 19p13.
Identifier: DOID:0081466
Parent terms: is a autosomal dominant intellectual developmental disorder
